# TLX2 (T cell leukemia homeobox 2)

Organism: Homo sapiens
Source: ChEA3 tissue library, other lower GI
Content: genes co-expressed with the factor in samples of this tissue

Co-expressed genes (300):
MTMR11, PAQR8, SLC36A1, OIT3, CENPVL1, RP11-141O19.1, CES2, NPY6RP, SLC26A3, MTARC2, B3GALT5, TMEM236, SLC17A4, CPLX2, HMX3, CDH17, TMEM171, MOGAT2, IL17RE, PLEKHS1, SLC5A1, CRYGD, SLC22A23, ANPEP, ACSS1,
TSPAN3, MEP1A, AKAP1, GOLIM4, SLC6A7, HRH3, RP11-203M5.6, CLRN3, AC098828.3, ACOX2, TEP1, RETSAT, PBLD, CHAT, PLA2G12B, ATOH1, RNF128, VIL1, SLC39A5, NR1I2, CHP2, EPCAM, HSD17B11, LMTK1, FOLH1,
TRIM10, TMEM164, DNASE1, SLC5A9, MUC3A, GSTM3P1, KBTBD11, KLF5, MYO1A, ENTPD5, HCN4, SLC27A2, SLC18A3, NLRP6, TSPAN8, TNFRSF11A, SMPD3, PRODH, AOC1, HADHA, LPAR5, SEMA6D, TMEM45B, TRIM14, RP11-514P8.7,
OMP, ATRN, SPACA4, SOWAHA, DHRS11, KCNK10, CDHR5, SLCO2B1, ISX, HHLA2, TRPC7, TMPRSS2, GBA3, IYD, CYP2C18, UNC5D, GULOP, TNIK, SOX10, GSTA1, SLC46A3, RALGPS1, CAPN13, NHSL1, AQP7,
SLC30A10, EPB41L3, DDC, MYO5B, MEP1B, SEMA4G, HNF4A, F2RL1, CHN2, ANO7, RBM47, DQX1, ATP1A1, EPHX2, HMX2, CIMAP2, TM6SF2, CARMIL3, ADTRP, CYP27A1, NDRG1, MYO1D, PIK3C2B, HEPACAM2, LRATD1,
GUCY2C, EPS8L3, PTGR1, TDP2, PAPSS2, XK, HCN3, CYP2C9, ERBB3, SP6, CCL15, XPNPEP2, CTSE, ANKS4B, ATP1B1, INAVA, CDX2, A1CF, MAPK13, VDR, CDC50B, CDHR2, ATP8B1, PLCB3, DEPDC7,
ST14, SH3RF2, RAPGEFL1, FABP1, GSTA7P, RP11-386I14.2, SLC4A4, CORO2A, PLEKHA6, SLC6A19, GCNT1, MYO7B, KRT2, HTR4, TMPRSS15, ACE2, AMN, CAMK2N1, CAMK2G, CHPT1, ENPEP, PLEKHA7, GPA33, SCGN, PLXNA2,
ACTL6B, CDS1, USH1C, EMB, ALDH18A1, WNK2, SLC2A7, PRR15L, GALNT12, LPIN2, PRPH, SLC35G1, LRRC66, CHCHD2P1, KCNK5, TRIM3, CLDN15, PPARA, SLC7A9, GGT6, GRAMD4, ZZEF1, IFNLR1, SLAMF6P1, TMT1B,
SLC45A3, GIPC2, FCAMR, GATA6, C1orf226, SFXN3, ACKR4, TM4SF20, MYH14, GSDMB, FAM3B, TNFRSF14, AKR7L, RP11-640A1.4, CRACD, ACE, CYP2C19, KCNJ9, NGB, RXFP4, RAB11FIP1, GPAT3, GDPD2, FHIP1B, FABP3P2,
HEBP1, SCAMP5, SUCLG2, PHOX2A, ACSS2, KHK, MYORG, EPB41L4B, SLC5A4, CYBRD1, HEPH, NAT8B, TMEM253, IL22RA1, RP11-115L11.1, PTPRF, SLC6A20, CHAD, DUSP16, CYP3A4, MNX1, FUT3, C11orf42, ATP1B3, PCK2,
ZNF444P1, SIGLEC12, DGAT1, MAB21L4, SCP2, SLC51B, MTND4P20, RLBP1, ASAH2, FUCA1, RTN1, PTPRH, LGALS2, PLEKHH1, SMIM24, RAVER2, ELAVL3, CMBL, TSPO2, SH3BGRL2, ALDH3A2, ARHGEF26, DOT1L, GRAMD1B, DPEP1,
P2RY2, ANO9, GNA11, CGN, PLEKHG6, AZGP1P1, NSG2, OTC, ITPR3, DSG2, IL11RA, PCYT1A, NPC1L1, ELL3, ABCG8, CYP4F12, MLXIPL, MGAT4B, LUZP6, MYO5BP3, CKMT1B, MAF, SYNPO, RP11-718B12.1, AKR1C3
